# PMC9271820-fbioe-10-873814.nxml--Down-Regulated Genes

Organism: Homo sapiens
Source: Enrichr library Rummagene signatures
Set type: gene sets mined from supplementary tables of open-access papers
Resource: https://rummagene.com/

Labelled down (24):
SPP1, BGLAP, BMPR1A, TGFBR2, TGFB1, ITGA3, SP7, SMAD3, FGFR2, EGF, BMP2, BMPR1B, TGFB2, FGF1, RUNX2, FLT1, NOG, PDGFA, SMAD1, SOX9, IGF1R, SERPINH1, CSF2, BMPR2

Study: PMC9271820
